Organism: Homo sapiens
Source: ChEA3 tissue library, all tissues
Content: genes co-expressed with the factor in samples of this tissue

Co-expressed genes (300):
RECQL, CTD-2311A18.1, PCNPP5, RPL6P29, BFAR, RP11-165H4.2, ATP1A4, TAP2, RPL7AP34, HSP90AB4P, RPL23AP37, PSMB8, RPL23AP74, TSNAX, GOLGA8S, ACBD7, SFTPB, SC22CB-1E7.1, ITGB7, TCF21, RPLP0P6, CCDC28B, RPS2P41, PLEKHH2, LAIR2,
SLC34A2, WDCP, PSMG2, DISC1, INMT, ARHGAP28, LYPD5, SFTPC, RPL7AP66, EMD, ANKDD1A, ZNF394, SDR39U1, SFTPA2, AGER, PSPN, C2orf92, FAM153CP, USHBP1, KIR3DL2, ZNF587B, PDE6A, RP11-1378G18.1, GDE1, UNGP1,
INPP5D, TCF23, TLR3, SCN7A, TAF4, CTB-63M22.1, SFTPA1, ZDHHC8BP, ROS1, CLDN18, SLC9A4, AP006285.1, AP006285.2, GDF10, LRMDA, CFAP97D1, AC074019.2, AP4S1, CCNJL, RP11-307A17.2, RP11-2I17.1, MAGEB10, NDNF, NCMAP, CDH23,
CCNB3P1, RP11-91P24.3, CRPPA, TRMT10B, TRIM73, LETM1P2, COLEC12, WNT2, TSLIG3C, TMEM17, ZNF716, ZNF665, AK9, PRRC2C, STRC, RP11-347C12.3, GPR82, RTKN2, IZUMO2, RP3-499B10.3, GALNT16, CRX, ZNF16, GTF2IRD2, ZNF556,
TSPAN10, RNF207, TMCO1, AC005281.1, ZBTB8B, MPV17L, MFAP4, EMP2, ADGRF5, CSPG4P12, SFTA3, PRDM6, HSPE1P10, ZNF843, RP11-566K19.12, DLEU1, ZNF382, SHOX, BCAP31P1, AC004953.1, GFOD2, KCNG4, RPS6P20, CTD-2122P11.1, MR1,
HRH4, ZNF793, MORN3, HTN1, FMO2, PIGK, PSMD10P2, RP5-1000K24.2, AC156455.2, PGBD4, XKR5, C2orf81, TRAV8-6, CTC-281F24.3, C1orf167, C5AR2, CLN3, FTLP10, LRRC36, PRR19, POLN, AC093142.2, ATG10, OLA1P2, RP11-444E17.6,
PEX11A, SHE, SHROOM4, ZNF713, PIEZO2, ATP11A, DUOX1, AC008074.1, AQP6, AL049794.1, ASB18, INGX, SPACA6, CNR2, ZBTB8A, AC005086.1, ZNF506, SERAC1, ADRB2, TRA2A, ZNF554, MTFMT, SRSF6, ABC7-42404400C24.1, ATP6AP1L,
KB-1980E6.2, VSTM4, TMEM105, CTD-2542C24.2, GPALPP1, RP11-586D19.1, RP11-58E21.1, HCAR1, CDKL5, EEF1A1P28, LRRN4CL, TMEM213, FAM221A, RP11-288E14.2, ZKSCAN3, DAPK2, RP11-515E23.1, ESYT3, METTL6, AC012454.4, OR7E94P, RPL23AP6, HERC2P5, BCAS4, ADAM29,
YWHAQP5, RSU1P2, CCDC38, FOXL2NB, PCDHA9, RP11-15G8.1, RSPH3, AC008565.1, MYCBPAP, FAAP24, STPG1, MARVELD3, CA5A, ZNF891, MSANTD1, MED15P9, CCDC27, AC073551.1, OPRD1, RP11-484L7.2, LHFPL5, RP11-74M13.4, ZNF442, CH17-60O17.11, IGHVII-44-2D,
NPFFR1, HMGB1P8, XPNPEP3, ZNF169, HERC2P8, PKD1L2, KLHL35, CTD-2521M24.4, ZNF774, ZBTB25, U2AF1L4, GEMIN6, ZNF99, CARD14, CYP3A43, PAAF1, SLC19A4P, CTD-2547L16.3, RPS27AP2, CCNA1, ADH1B, SLC36A2, TCEANC2, ZC3H12D, CYP27C1,
BCL2L15, RHBG, CABP4, AC083899.1, DYDC1, ACKR2, OPA3, AC110926.4, HUNK, RPS6KA5, FER1L5, KRTCAP2, RP11-286N22.8, LRCH3, RPSAP36, AL645728.1, APOBEC3D, COL6A6, AC074141.3, SAG, GTF2IP7, TLCD2, MEIOC, RP1-34L19.1, DZANK1,
MRPS17P1, RBMS3, ELOCP33, MIX23, COQ6, ZNF684, LAMP3, TIPE3, SLFN12L, RP11-270M14.1, EEF1A1P33, OR7D2, H2AZP3, MORF4L1P5, RP11-532L16.1, SLC25A30, RPAIN, RPL21P10, ARPIN, IL23R, LINC03042, SPMIP8, TAF1L, RP13-198D9.4, ID2

Transcription factor: TBX4 (T-box transcription factor 4)
